Organism: Rattus norvegicus
Source: singleCellBase
Tissue: Lung

Markers, PMID 31840053 (1):
Aqp5

Markers, PMID 31840053 (1):
Sox9

Markers, PMID 31840053 (35):
Abca3 Agr2 Aldh1a1 Avil Bpifb1 Cfap144 Cfap263 Cxcl17 Dclk1 Dnah11 Dnah9 Dynlrb2 Foxj1 Krt14 Krt15 Krt5 Ltc4s Lypd2 Npw Plcg2 Pou2f3 Rgs13 S100a2 S100g Scgb3a1
Scgb3a2 Sftpa1 Sftpb Sftpd Sh2d6 Sox9 Tff3 Tmem212 Tp63 Tppp3

Cell type: Epithelial cells, Lung
Subtypes: ATI cells
Papers: Single-cell connectomic analysis of adult mammalian lungs
